Zona glomerulosa cell, Adrenal gland
Homo sapiens, CellMarker 2.0

Papers: Single-nuclei transcriptomes from human adrenal gland reveal distinct cellular identities of low and high-risk neuroblastoma tumors. Nature communications 2021 (PMID 34493726)
Tissue: Adrenal gland
Condition: normal

Marker genes (3):
- AGTR1 (angiotensin II receptor type 1): experiment (PMID 34493726)
- CYP11B2 (cytochrome P450 family 11 subfamily B member 2): experiment (PMID 34493726)
- DAB2 (DAB adaptor protein 2): experiment (PMID 34493726)
